# SCRT2

Organism: Homo sapiens
Source: Harmonizome dataset JASPAR Predicted Human Transcription Factor Targets 2025
Set type: transcription factor
Association: target gene-transcription factor associations predicted using known transcription factor binding site motifs
Measurement: association by computational motif search

Genes (2500):
KRTAP4-4, KRTAP4-12, KRTAP4-5, KRTAP4-6, KRTAP2-2, KRTAP4-3, KRTAP4-1, KRTAP2-3, H3C7, KRTAP4-11, KRTAP4-8, KRTAP4-2, LINC02893, THOC3, KRTAP5-2, KRTAP1-5, KRTAP5-7, OPN1MW3, KRTAP5-1, CRELD2, CRYZ, CHGA, TYW3, FYCO1, ERLN,
TINAGL1, FAM25G, KRTAP1-3, SCYGR1, MAB21L4, KRTAP10-3, CDRT15L2, POTEB3, SCYGR3, ALG12, KRTAP5-4, TRIM6-TRIM34, SLC39A13-AS1, H4C15, ZNF574, SLC38A5, TMSB15C, ALPK3, POLK, KCNK16, KRTAP10-6, GNG14, MRPL13, H3C13, KRTAP10-5,
GGT6, LHB, DUT-AS1, H2BC4, RBM15, ADGRB2, TBC1D3I, BLK, KRTAP16-1, GRK1, ZNF260, POLGARF, A1BG, TRPM1, KLC3, IRF7, SPRR1B, ADGRA1, OR11L1, ST8SIA5, LSR, CCL24, PRKCZ, AURKAIP1, KRTAP13-3,
SH2D3C, POLR1D, SNRPA, ALPP, KRTAP1-1, PLPP6, AQP12B, ATP2B4, CRIP2, FDX2, SIGLEC15, PROC, FBP1, ADGRD2, MED9, KRTAP12-4, MT1HL1, USP17L3, USP17L8, MROH5, FAM236C, CHORDC1, PRTN3, LIN9, ZXDA,
MFSD6L, DPYD, SACK1A, TBC1D3G, SURF2, TSPY10, EPS8L3, OOSP4B, CLEC18C, NDUFAB1, ITM2C, MTHFR, CEACAM21, ANKRD37, UNC13D, ZNF835, MTA1, JUP, HLA-DOB, MOGAT2, TPRG1, POLR2J3, FTHL17, CT45A8, SLC61A1,
ARL17B, ZC3H12C, ETF1, B4GAT1, RUNDC3A, CHRNB1, EXD2, POTEF, ERCC4, NUP35, OR1D5, HSPB7, PHF8, MRAP, ZNF212, CYBRD1, RGS22, PHYHIP, SCGB1D2, THRA, S100A2, NDUFA13, TIRAP, SCGB1A1, DGCR6L,
UBE2G2, OR10H1, FTSJ3, PLAC8, SULF1, XYLB, EIF3D, OLIG2, CAMKMT, PREPL, S100A7A, CDCP2, INS-IGF2, INS, PNLIPRP1, EIF3CL, VTCN1, USP17L2, USP17L7, BEX2, NTN3, PGAP1, PIGF, ZNF479, CSNK2A2,
GOLGA6L10, OR7G1, RNF7, ANKRD42-DT, RTL8B, HSFX3, GRIK5, REP15, NUDT19, FILIP1, CEP295NL, LIM2, NPBWR1, CCDC192, NFE2L2, WDR6, DRD5, KRTAP1-4, ATP6V0D1, LDHD, LMNB2, BBLN, SLCO1B1, PIP4P1, MRGPRG,
NUTM2F, MCOLN3, H2AC11, KRTAP11-1, OIP5, SUN3, NTNG2, LY6G6F, SLPI, RANBP1, MYL7, DSCAM, DNAJC4, IQCN, BICDL2, RNF225, STMN3, ENTHD1, GPR26, REEP2, ZNF660, SLC4A3, CLPSL1, UFD1, SRPK3,
SSH2, UBXN10, CENATAC, GPRIN3, ADAMTS14, EPS8L2, TPSG1, MRPS26, CTNNBIP1, SLC6A20, LIMD1, PNKD, ROM1, RND1, VPS72, PFN2, MEIOB, LGALS7B, TSACC, FOXO3B, HYAL2, GNPAT, FSAF1, POTEC, KRTAP10-1,
IL1R2, MIGA2, APOC1, PADI1, KRT33B, BUB1B-PAK6, SLC23A3, QTGAL, ISY1-RAB43, ROPN1, RGS9BP, SERPINB8, POTEI, RTTN, GPR155, QSOX1, TMPRSS11F, MRGPRD, SLK, PRAMEF26, SLC25A18, ACER1, ANKRD36, FUT2, GUCA1ANB-GUCA1A,
S100A10, RHOD, ZNF429, ARMC2, BTN2A1, RBM48, SQSTM1, CDK13, DEFB115, OPTN, CASC3, MAGED4, GUCY1B1, F13A1, TMEM123, LDAF1, ZACN, IFNL3, MMAB, MTMR7, IFNA4, GGPS1, ZFP90, L2HGDH, SPNS1,
SUN1, LRRC49, CELA3A, PXDNL, LAMA4, L3MBTL1, CA6, HAGHL, GNG3, KCNK7, ZNF197, TRIOBP, TATDN2, SNRPD2, AKNA, KIAA0753, TXNDC17, CPZ, PNMA6F, HSFX1, HERC4, ZNF235, CCDC54, FABP6, CXCL17,
PICALM, SEC14L6, APLN, SCAF1, LY75-CD302, SLC25A37, PSME1, MPP7, IGFBP5, ITGAM, LNX1, SLC25A4, SLC23A1, ADAM8, OGFR, MAP4K2, NAMPT, SLC27A4, BPIFC, PCDHB1, TTLL2, LRP5, RPL27A, TRIM66, TMEM270,
AKR1C1, METAP1, KCNMB3, CSKMT, SLC44A1, CEP89, SPRR1A, TRIM25, CYB5R3, POLR1B, OR2A25, THAP5, PNPLA8, NKIRAS2, ATP11A, PLPPR4, PRSS58, CUEDC1, KIAA2013, PIGM, TSSK6, PDZD2, GARIN1A, EFCC1, FGF20,
LDAH, NFE2L3, FA2H, GPX7, UPF1, JUN, SPINT4, SHOX, RADIL, HBE1, OR51B5, HBG2, HAPLN3, S100A7, CRIPT, PRLH, DNAAF3, PSMD7, SYN1, MRPL37, PDHX, SMAGP, PADI3, SELENBP1, JAKMIP3,
CITED4, TLE4, CHIA, FSCN2, AGAP4, H2BC26, POLR2D, RNF224, FMC1-LUC7L2, FAM180A, CH25H, TMEM127, SNX19, ZNF75A, OR52J3, BDNF, VPREB1, UTP11, ZSCAN10, OVGP1, AGAP5, RNF10, OR51Q1, OOSP4A, MICU2,
STK38, PERM1, PAGE2B, PCLO, IFNAR2, SKOR1, MRS2, SPATA17, VCL, DIRAS3, AGGF1, ARMC12, OR8U3, CENPVL1, LDOC1, COQ10A, RCAN1, CLCNKB, PRPS1L1, ANXA8L1, CCL25, ZP4, TMEM40, ICE1, DEGS1,
ATAD3A, HIVEP1, LAS1L, POU2F1, MED10, POU2AF1, PTGER2, HAMP, PPP1R9B, PSMB8, SNRNP48, IFT52, SLC49A4, SIGLEC11, ATP6V0B, AGPS, SLC2A7, GKN1, DRAXIN, CEBPA, E2F6, FGF10, GLRA3, MS4A13, AGBL1,
SLC10A2, CHAMP1, CTAGE1, CERS4, ADCK5, CABP4, OR10T2, TNFRSF6B, TREX1, FANCI, EPHX3, SMIM10, CHMP2A, ZNF394, LMTK2, WHRN, PPY, MIPEP, PLOD1, DMD, PCSK9, ISG20, OR2D2, KCNA4, UPB1,
CST9L, TSPEAR, ITGB3, MTMR9, STK4, F7, LCE1E, MRPL43, SACK1H, PTPRA, LENG8, SPEF2, KBTBD8, IL22, APOL3, SMIM32, SPEM3, FIGLA, TBC1D3B, ACKR4, AKR7L, OR1L6, TMEM109, CCR2, LCE1A,
TSG101, ZCWPW1, RTP1, CD3E, SIRT5, MXI1, CA4, NOL6, USP14, NUP210L, WHAMM, IFRD2, SOAT2, CEACAM16, ANKLE1, FUT6, HMGN2, FGFRL1, CYB5B, BOLA2B, RAP1GAP, ERCC1, SH3D19, TOM1, NKX2-3,
ASB5, KRTAP9-3, FERMT1, ATG2A, KRTAP20-1, KRT7, MYNN, ABCG5, IL10, GMEB2, SMCO1, HPX, CTSH, BCAM, ERAS, FLNA, DIPK1B, ARGFX, TMEM121B, B3GNT7, TAGLN2, PHKA1, RNASE1, NSMCE3, NRIP3,
TGDS, NKD2, SURF1, CKS2, SNX10, PDE4C, AGA-DT, SPMIP9, PCSK4, PCDHGA8, CTSL, TTLL7, FBLN1, FAM209B, HPR, TOGARAM1, LRTM1, ACAD9, HERPUD2, OR9A4, STRIP1, SHBG, MRPS31, ZNF407, EXOSC8,
AOPEP, DNAJC25, DNAJC25-GNG10, ADRA2B, SYNPR, ACRV1, NPY4R2, CHUK, ASB17, DNHD1, SCYGR6, PLA2G4B, IFT46, ATP1B1, CLEC7A, ASGR2, PLCD3, KLHL2, AP5B1, RCN3, FAM47E-STBD1, SIRT7, TTR, CATSPERE, MED27,
AKR7A3, IFT43, LEPROT, ENTPD3, CYB5R5, GCA, PARD6B, RGS16, PALMD, FAM240B, AADACL3, AGAP2, LRFN4, RFX2, DEFB108B, ZBED2, IRAK4, PUS7L, MPG, RDX, UBE2L3, SETD6, EFCAB6, STPG3, GNRH2,
FAM177B, TIMM23B, DUSP13B, TEDDM1, ARHGAP26, SEL1L2, FMN1, CCDC28B, GPIHBP1, SMR3A, ZNF467, FAM90A19, CTSW, DEFB105A, MRPL38, XAGE2, CD99, COL1A2, DYNLRB2, BTN2A2, SH2D4A, MGAM2, SIGLEC5, MUC5AC, IRF9,
AP2A2, SPDYC, MPIG6B, RGL4, ZNF22, CUL4A, NPDC1, PDE1A, SYCP2, LYPD5, ZNF283, SLC22A2, MTIF3, CCDC27, FAM89B, PHYHIPL, SCLT1, CIMIP1, CST8, GLMN, ACP3, UBE2Z, OR10Q1, FCRLB, INCA1,
IFNA13, KDM4C, SLC6A14, STAG2, ZNF628, EIF2D, AKAP6, CDK10, CHD9, S100P, LURAP1L, USP25, SPDYE2B, SPDYE1, SPDYE2, BRME1, FABP5, ACVR2B, PROSER1, NHLRC3, TEKT4, KRT36, SLC9B2, B3GLCT, CYP4A22,
CAMLG, RPS6KA4, AGO2, NANOGP8, HAP1, PROK2, ULK4, SRP68, PTPRU, CLEC18A, MS4A12, SLC35G4, CHCHD4, OR1A1, ODF1, TSLIG3C, KDELR2, KRTAP12-2, FPR2, SIAH1, FAM229B, NAPSA, INMT, KRT76, ADAMTS15,
RSPH3, STK38L, LRRC25, VPS52, RPS18, OR52L1, MRC1, KCNMA1, ACTC1, SPACA9, GAL3ST3, MAGEA9, F8A1, F8A2, LACTBL1, TANK, OR52B4, RTEL1, NOX5, AQP2, OXER1, CCDC3, MIURF, MEF2A, IQCF1,
DEFB4B, POLR2C, SPG11, POLDIP3, MS4A5, MAT1A, ASMT, PRR27, LCE6A, CANX, UBAP2, FUT9, FSD2, NRTN, VCX2, SARM1, FAM237A, TMOD1, H2AC19, THEM5, RBPJ, SPINT1, COX5A, CASP12, PKD2L1,
HID1, DHRS2, MMP19, ARFGAP3, SIRAL2, KRTAP12-1, TMCC1, MCHR2, CLEC14A, ZNF546, DDX11, DMAC2L, ATRIP, WFDC9, KCNK18, HEMK2, XKR8, VSNL1, CAMK2N2, GPR31, PLCE1, TUBB3, CLEC6A, HES5, TEX36,
KRT39, IFT172, TBC1D28, OR6J1, TMEM121, TARM1, IGLL1, SLC2A11, FERMT3, RER1, PKN1, SAC3D1, GZMB, AKR1B10, ASIC4, PEBP1, GNG2, PDCD6IP, PILRA, RPS6KB2, NBPF6, CEP135, ZNF830, CD207, BTLA,
SCGB1C2, TLR9, CYP26A1, KRTAP13-2, CDC45, POM121L12, TRAPPC2L, OR5AC2, MIS12, IFNA7, IFNA2, CT45A7, ZNF274, SNX1, CIAO2A, TENT4B, ZBTB47, APOBEC1, SLC34A3, GOT1L1, KAT5, IFNA17, GK2, P4HA2, TMEM182,
FNBP1L, SLC67A2, TIMM50, RIMBP2, SCGB3A1, TMEM72, ZNF121, HRURF, RNF185, TSSC4, ALDH1B1, CCDC144A, TOX4, APLP2, HPCAL1, GAPT, OR1I1, TTC22, RC3H1, IL3RA, PLPP1, MC3R, SLC38A1, RERE, TEX44,
COPS4, A3GALT2, USP50, COASY, ENPP7, PEBP4, CTAGE8, LMF2, PNRC2, NUAK2, NEGR1, OR10H4, SOS1, VDAC2, ZNF37A, MNT, PLCXD1, SYNGR3, GAS7, CADPS2, HSPB2, ARHGEF16, GPX8, SULT1C3, ACACA,
TADA2A, LCN10, MUSK, CC2D1B, TSFM, OC90, STX1A, CEP104, CACHD1, RLBP1, CHCHD3, YPEL1, HYLS1, UCN3, TP53INP1, CIMIP3, OBP2B, ARID3C, NRGN, KRI1, THSD7B, RETNLB, TERF1, MPZ, TMEM81,
ZNF558, NRG1, APOL6, SYT13, TSPAN8, MYL12A, ADIRF, AMY1C, SLC27A5, ST6GALNAC5, SLC38A8, KLF14, FOXI3, TMEM67, PDE7B, PYDC1, FAM193B, APOC3, CT45A1, DUS2, PRB3, MMD2, RPL12, LRSAM1, CENPS-CORT,
FNIP1, RBPJL, RPRM, TRAFD1, HAX1, CRISP2, OR51I1, E2F4, STK17A, PCNX2, PRR23A, RAB33B, ROCK1, NECTIN4, GLOD5, CAPN2, ZDHHC21, SLN, PRPH2, DNAJB9, FBXW8, TAF11L2, SNAPC5, PECAM1, MBOAT7,
BAALC, SPINK1, CYGB, MEST, CHSY3, FAAP24, SULT1C4, LAMA5, RDH13, DAPK1, HAUS5, FIBCD1, ADCY7, CALU, SMIM44, CBARP, DEFB4A, CCT8L2, ZNG1A, MYSM1, RNF141, SLC25A38, ADO, TMPRSS3, WFDC10B,
THOC2, NDUFA11, EIF3G, OR6T1, SNCG, TSC2, STARD9, CEACAM19, PTGES2, CD320, ZNF589, TMEM164, KLHL18, NUDT7, LRR1, TMEFF2, WDR89, CPM, FAM3B, ZCCHC10, PGRMC1, GSX1, ABCC1, ATG14, PHLDB3,
LGALS9, SEMA5A, MANF, CFH, SLC16A9, GOLGA6L4, AQP12A, VWA7, PYGO2, HAPLN1, PTCRA, IGFBP2, ADAMTS5, ZG16B, TM4SF19, ARHGAP23, DLGAP2, PTGES, ATAD1, CLYBL, GLRX5, UBA7, FGFBP1, HELB, AGPAT5,
VCX3B, ABCA7, BCL2L10, AQP3, KCNN1, TXNDC12, TNFAIP2, TMEM185B, RIMBP3B, IFNL4, GRAMD4, GSDMB, SHISA3, KANSL1, CCNC, KCNB1, ITGB6, PAPLN, PDGFB, SNTB1, CMC1, RNF182, RNF167, SLC25A11, CIMAP2,
TAS2R39, OR10G2, OR1Q1, H2AC25, NUDT4B, SLC25A14, TXNDC11, ACSF3, ZBTB16, MCM7, INTS1, DUS4L-BCAP29, ABI3BP, ETV3L, CXCL10, NOX1, FZD5, ETV4, TRAPPC4, RPS25, ZNF382, CXCL1, MLPH, SERPINA9, POGK,
XRN1, HTN3, TDRD1, MYPN, LNP1, TOMM70, GSTT2B, ATP2B3, APOF, ALPG, TTYH1, DEFB119, GDAP1, NUFIP2, GAS2, FANCF, SLC6A3, MSANTD3, SDAD1, PTAFR, GSTT2, CBLIF, TOR1AIP1, NDEL1, PNLIPRP2,
CDX2, NPHP3, SOX10, CA8, SERPINI2, UTP4, TRUB1, SSUH2, KLF2, SRSF4, IKBKB, PHF20, LMAN1, HS1BP3, OR2AE1, PRRX1, TEKTIP1, SEC22B, MMP26, KIT, TTBK1, NOP56, SIM1, NR4A1AS, ZNF213,
ZNF621, SMIM22, SEPTIN12, DOP1A, NEK4, GOLGA6L6, GOLGA6L1, GOLGA6L24, GOLGA6L26, HIRIP3, BCLAF3, NIPSNAP2, PPT1, FAM76A, CAMK2A, PARVB, CRB2, ZNF343, MLC1, CIAO1, POLR2L, SGCZ, TARP, MAD2L1BP, MARCHF3,
SLC25A16, FCRL4, GABPA, AGPAT2, LAMC3, CIMIP4, ACSF2, IL6, RAB17, MS4A7, CRIP3, TNFRSF1A, CASP1, TMEM37, TIGD7, XG, OGDH, TCEAL1, GNRHR, GLG1, CCDC182, TTC17, YRDC, IQCK, TMEM69,
GPBP1L1, UCN, NDUFB8, RAVER1, PDE6B, VN1R1, TMX4, RIPK2, CCL18, KLC4, CCL17, SGPL1, GML, DNAJC5G, KRTAP9-1, LCE3D, KRT34, SCIN, GDNF, HEBP1, PNCK, DGKG, ANKRD2, OR5M8, MAB21L3,
GDI2, SERPINA1, MICA, KRT4, TAS2R8, OR2T5, F2RL2, ZNF10, RIN2, ANKRD20A1, HAGH, OPN1LW, GREM2, APOM, ZNF780A, L3MBTL4, GSK3B, CD109, OTULINL, ELOF1, UBC, MIEN1, DUSP14, ZG16, R3HDM4,
PHGR1, INIP, TGFBR3L, OXCT2, ZNF578, ZNF654, PDCD5, TNS4, CDK2AP2, SET, KCNK17, TEKT1, OR7E24, TDRD3, PAQR6, ATP6V1C2, TACR3, DROSHA, HEATR5A, ATF4, SHFL, UBA6, SARDH, ZNF420, ZNF529,
LIAT1, DIO2, HBEGF, SOWAHC, SEPTIN10, KCNIP2, ZNF761, H2BC12, L3MBTL2, TRPV3, DHX29, MTREX, GBX1, KATNBL1, FUCA1, SRD5A2, ZNF672, CORO1A, ACAP1, ZNF708, SENP8, USP51, HOXA6, CFAP91, KLHL30,
ACTL7B, IGDCC4, ARHGEF4, LRP1B, KRTAP9-7, AGA, DHX15, ERCC6L, PTPN4, PFN3, ZNF16, SUMO4, CHST8, RNF138, NFIB, ISOC2, ALG1L2, LRP11, AGBL2, RHBG, ESRP2, PVALB, KIAA0232, FDPS, PRSS50,
FBXL20, IQSEC3, CCDC30, AMACR, MAP1B, ZNF648, OR10J5, KIR2DS2, LDB2, PRR22, GH1, KATNB1, ZNF224, DCTN6, PVRIG, NHERF1, OR5D13, ZNF90, OR52E8, ZNF395, NPIPA2, CXCL2, OXR1, TCF23, GRB2,
TM7SF2, GTPBP8, NPIPA8, FGFR4, IL34, GLP1R, RASSF3, GCHFR, ZNF641, LRRC61, USP39, ARC, KLRC2, CLDN24, PAIP1, HRAS, CCDC73, CYP19A1, CD27, CTSO, SAP25, BNIPL, GALC, DYNC1I1, CBR3,
RBM24, DPEP1, ACP6, POFUT1, PLAGL2, TIPRL, MT1G, ATP6V0E2, RNF186, SVOP, LRRC74A, ANGEL1, ABHD17C, TTLL1, OR2A7, MGST2, THRSP, PRRC1, SLC35D4, AHSP, DNAJB8, CCDC121, RNF17, OR2Z1, GALT,
DCUN1D1, OR5AP2, OR10G3, ZNF346, UIMC1, SCRN1, INAVA, FAAP20, SLC16A8, HS6ST1, CLTRN, GABRB2, TBC1D3, APLNR, CDY1B, CDY2B, WDR90, PLA2G2F, BFSP2, OR10A2, BIN1, CCDC150, ZNF354C, WNT7B, DEFB106A,
KLF17, ZNF114, ZNF560, MALL, PAN3, CLK3, NT5DC3, SLC9A5, STPG1, DENND2B, TMED4, IL17REL, VPS35, ORC6, TOR2A, DHODH, PSMF1, TOP3B, FCGR1A, ARL3, KRTAP29-1, GMNN, PIK3R4, AP4S1, MEPCE,
ATG4C, ESS2, ZNF490, SYTL1, BCS1L, PPP4R4, WRAP53, UNC13C, SLC46A3, H1-8, SLA2, GTF2B, TMEM147, GLI4, SYT8, CYCS, AZIN2, TMEM132E, CYP1A2, P2RX3, CEP152, REPS1, FDCSP, WDR87, SAP30,
SUSD1, DOCK2, LEFTY2, TFF2, DENND10, CAPN10, NLRP7, FUT8, RORC, CMTR1, TRMT11, GLT1D1, PON3, NR0B1, TNKS, TMEM192, DUSP7, MEGF9, SASH3, ARCN1, ASPSCR1, IQCF2, OR3A3, FAM180B, CFB,
EEF1A1, CYFIP2, EMILIN2, EXOC6, SRSF11, LRRC40, POU3F2, SNAPC1, DCLRE1A, NHLRC2, LOXL1, TMEM14A, GABRG1, RNASE11, KRABD5, TAF11L7, SLC48A1, ZNF483, PTBP2, ACAP2, SLCO1B3-SLCO1B7, PDHB, COL20A1, ZNF276, TTC5,
MARCHF5, ELAVL3, ADAM29, SYT5, USP32, DOCK10, OR51B6, POLRMT, TSBP1, DNM3, NNAT, UBALD1, HOXC13, ZNF526, ERAP2, SPATA31F3, PYDC2, MOB2, OR6N2, MRPL15, SDE2, LGSN, KCNIP4, RNF144B, HSPBP1,
EMC10, SLC2A8, MAPK14, TMEM203, NDOR1, KRTAP9-8, KLHL38, TLCD4-RWDD3, AMDHD1, MPP2, MESD, AAAS, ACTR1B, SCN2B, NANOS3, FAM20A, FBXO34, PLGRKT, ESYT3, NABP1, JMJD4, PAFAH1B2, OR7D4, SMOX, ZNF418,
PRRT3, TEX13A, IFNA21, SSB, PLCG1, CCDC87, AHSA1, YIPF6, POLI, SP8, KCNB2, PPM1E, GARIN5A, HIF1AN, IGFN1, LTC4S, FTCDNL1, APBA2, CNTLN, TBL1XR1, PADI6, SPMIP5, NAA60, ZNF597, IRF2-DT,
EPOR, R3HDML, GLB1L3, FAM216B, IMPG1, ACTL9, PLD3, MON2, CHN1, ATP6V0C, RBFOX2, COA4, GGT5, WDFY1, RSAD2, STRC, NAPEPLD, HEATR9, TMCO5A, TRPV5, EEF2K, ABRAXAS1, GPX3, AP3M2, LONP1,
CATSPERD, POTEA, EPRS1, HNRNPCL4, GLS2, BBX, TUBA1B, PGLYRP4, AIMP1, EPHB6, GPR137C, CNOT2, LINC02610, ADRA1D, DNAJC28, PLXNB3, CDRT15, CD164L2, TUBB8B, EHD2, PHOSPHO2, CFAP210, KBTBD2, ABCB11, PSMB7,
CNST, GNAL, VWA2, BLTP3A, DTX1, GCLM, TLR10, SCPPPQ1, FIG4, SLC35G3, FRRS1L, ALG1, SALL4, KIF19, PDGFA, KIAA2012, OBSCN, EDEM2, MIPOL1, PAM16, CCL16, KRTAP10-2, P2RY13, SURF4, MRTFA,
ANXA2R, HTATSF1, RIOX1, CYTH4, ADIPOR2, OR8K5, OR8D2, TYROBP, OSBPL10, TIMM23, SLC22A24, PAPOLG, ZNF480, LACRT, TCN1, CDHR4, FUNDC2, NLRP9, NUDT6, AFG2A, RBBP5, CROCC2, MREG, ADAMTS13, AQP6,
TP53INP2, RPRD2, DLX2, XAGE5, YOD1, VSX1, MMACHC, PNMA6E, DEFB127, CLCN6, ADPRHL1, SMTNL1, CRYAB, ANO9, LAPTM4A, LRATD2, CD200R1, ZBTB1, CCDC17, YIF1B, HTN1, TNFRSF19, SLC47A1, RSPH9, KRTAP19-2,
SSMEM1, INPP5B, EIF4A3, TUBE1, H2AC6, OR52B2, CCER2, FUT3, ACKR5, OSBPL7, SDCBP, FRS3, TOMM6, SEC61B, VPS4B, LYSMD4, GLRB, ADORA1, BHLHE40, ZNF804B, IL7, SNX9, C1QB, BANF2, RASD2,
KRT35, PKD2L2, MCF2L, LYSMD3, LRRC26, TMEM38A, HUS1B, MUC1, TCP11X1, HSD17B10, PDE1B, YARS1, CHAD, FAM161A, N4BP1, KRT84, LARP1B, ABLIM1, ZDHHC9, MAP3K13, KCNK12, LUC7L3, H2BC1, PLAAT4, KLHL27,
CASD1, ERC2, KRTAP21-1, PNLDC1, ZNF747, TNKS2, ZBED3, LY6G6F-LY6G6D, TFF3, LYZL2, PGPEP1, TRIM58, PFKFB2, DENND1A, SPRR2D, SBK1, WWOX, ADAMTS18, JARID2, GALNT11, RYBP, NT5E, CHRD, SFR1, STMN1,
PTH1R, TAF8, NUB1, LMAN2L, CSPG5, FMNL2, ATP8A1, VCY, IFIH1, CCL15, MAP7D3, DCAF4L2, NCKAP1L, RASA4, FHOD1, RABGGTA, STRN, HSD11B2, ZNF655, SLC45A1, SLC7A11, ERBB4, COL23A1, NR4A2, TMEM229B,
ZNF33A, JAKMIP2, NDFIP2, SOX14, RAPGEF6, PTPRQ, RBM43, PAQR8, HSD17B7, TPO, PDGFRB, STC1, VIPAS39, CAND2, CACNA1G, MARVELD2, NUP188, DOLK, ALDH3B1, LIG4, GPR119, XKR9, LACTB2, GRAP, FMO4,
POTEG, SNORC, FNDC3B, RPLP2, SEMA3D, PDLIM4, TNK1, YIPF4, DPPA5, TFAP2A, UROS, CCDC200, DMAP1, ARSF, BORCS5, ADCY10, QTRT2, SCNN1D, ORMDL1, HIP1R, SLC39A1, ERVFRD-1, MPEG1, C1R, SEPTIN14,
POLG2, FRY, SCGB1D1, FAM240A, PHGDH, RAB3GAP2, OR7G3, RBCK1, CLIC4, KCND1, IDH3B, OPRM1, NEU4, PEF1, MROH1, ASB1, SIRPA, PMS2, AIMP2, CFAP119, ZFP3, CSRP1, RBM6, GP2, ASRGL1,
MYCBP2, SEMG1, HINFP, SH3BGRL, LRRC43, MRPS17, CTRL, SRSF3, CD74, SNX20, NUP43, NUP107, ZNF23, RNF223, KIF6, CRYGC, PABPC1L2B, TFF1, SLCO4A1, RNF123, KCNK13, OR2M2, SEMA3C, PFKM, TRMO,
ALK, UBE2Q2, ANKRD55, ZNF365, ZNF571, NBPF4, GALE, MEF2B, RFXANK, BORCS8-MEF2B, SPRYD7, PYGM, AP2M1, PBX2, EDAR, PKN2, APOL1, IL1RN, HAO2, RNASE12, PXDN, PALLD, OR13C8, CCSER2, ZNF256,
PRKACG, RETREG3, PPCDC, PJA2, KIR3DL2, BPIFB3, YARS2, BIN3, WDR64, ARPC2, RIPPLY3, STKLD1, SLC22A13, RETREG1, TMEM43, PCDHB14, KANK4, CDC50B, CD93, ATP5IF1, IFNW1, MTBP, ACOD1, EPHA2, ADAT2,
PEX3, AMIGO1, CCL4, CALHM1, FBXL19, SLC29A4, BTN3A2, STX3, OR10V1, SLC9A8, SPINK4, TBC1D3K, TBC1D3E, SBF1, HMGCR, ZNF567, RIMBP3C, RIMBP3, RBM15B, SPTSSA, PLEKHM2, SPAG7, OR5B17, TAC4, LIN7B,
MAPK15, TBX22, OR51F1, GJD4, IL17RB, DPM3, FAM90A10, DBF4, SLC25A40, TCEAL9, CD82, ARL2, CLDN9, RRP1B, AHNAK, OR12D1, FMO3, SPSB3, MAPK8IP1, THNSL1, GIGYF1, BPIFB1, CYP51A1, MAGEC3, ACAD10,
C6orf89, PRICKLE1, PNKP, DOK2, COQ4, TRUB2, IL27RA, ZNF316, OR10K1, ENSA, SAYSD1, XPO1, TSR1, RBM5, VCX3A, GPN2, ANAPC15, DCAF4, MPP3, CENPX, DSC3, ACAA2, TSPO2, ZSCAN30, DNAH1,
ADRB3, DHX30, SLC27A2, IZUMO3, DOP1B, RPAP2, MANBA, SMIM3, TXLNB, OR6B2, APOB, MOAP1, LYSET, OR2F1, SUPT16H, NCOA4, CRHR2, SEMA6A, ACCS, KCNJ5, CFAP73, MYLK4, SMC5, DEGS2, PPP6R3,
PDZD11, TSLIG3A, HBZ, RAB18, HSPA13, COL11A2, KIAA1143, KIF15, CCNYL1, TMEM106A, BRDT, RPIA, AUH, MORF4L1, GAS2L1, ATP1A4, MYL6, MROH9, TRAK1, S100A12, RD3, EVC, VAV1, ITM2A, ZNF723,
PEX10, NCAPG2, AREG, RIIAD1, OR9A2, ATCAY, FMO5, MYEF2, SLC12A5, XYLT2, LYAR, D2HGDH, GANC, POU5F1, HORMAD2, TCF21, GRHL3, SSBP3, LPAR3, SECTM1, UBE2K, RUBCN, STPG4, MRI1, SIGLEC14,
LIN54, CCL3L3, SYNE1, ZDHHC2, NAT9, SLC38A12, NLRP10, PSMC2, ZNF772, MMP12, FUCA2, HMGCS2, KIRREL3, ETNK2, NMI, TMEM245, MLF1, HNRNPA1L3, ZDHHC5, MTX1, TMEM120B, THBS3, IL11RA, NOXO1, BTN3A1,
BMP5, TMC2, KRT33A, LEAP2, PRPF39, BORA, MZT1, CDH17, RHPN1, LHX9, ITGB7, XDH, TMCO2, LYN, SMARCB1, LOC100288966, PPP1R17, SCPEP1, LIX1, SLC22A14, PSMC3, SEC14L5, RAI1, TCTA, PREX2,
MVD, LRGUK, MDK, SPMIP8, PAEP, SRP72, ANXA9, CD7, PPARA, TBX19, SGF29, NKX2-8, CD300LB, PRAMEF7, GRID2, DLAT, TRIM64B, CCDC120, PIGX, GOLGA2, AP3B1, DNAH14, CTRB2, UBXN11, TESK2,
ZNF892, MTFR1L, EPHA4, RPS6KB1, TUBD1, TCL1B, NUP50, NINJ2, NIPSNAP1, ASAH2, STK40, ATP6V0A2, CCDC9, UAP1L1, IFNL1, VSTM2B, ASTE1, RNF13, AIFM3, CDADC1, NPC1, NLE1, INPP4B, MBD5, ZNF83,
SENP3, ASCL3, GK5, SULT2B1, CEP85, DGAT2L6, TMPRSS7, YPEL4, UCN2, PTCD2, GUCA1B, MYLK2, LARP4, B3GAT2, TCP11L2, ADM, CT45A10, SPACA3, MCM6, DDTL, EOLA2, TNFRSF10B, ANKRD34C, MAEA, TNFSF12-TNFSF13,
ACBD4, HSP90AB1, ABITRAM, GADL1, ABCC2, DCST2, DCST1, RNF114, HOXA1, TGFBI, EML5, PARP14, RAVER2, PLEKHH2, RRM1, HMGCLL1, SFRP2, SPMAP1, IFNA16, ZNF607, TMEM132C, SH3TC2, GUCA2B, TRPV4, ZNF814,
HOOK2, PIWIL2, GAR1, SUPV3L1, ZNF485, BLOC1S6, FSCB, SYNGR2, AP1S3, PCID2, SLC7A6, SPATS2L, ZNF44, NLRP2B, ZNF253, OR2C1, ASAH2B, ATP2B1, PIK3AP1, MBNL2, ABCC6, PDCD2, SEPTIN7, THAP6, KLHL31,
ZC3H7B, INO80, GGTLC3, OR5B21, LSMEM2, SLF1, TRIM49D2, TRIM75, CIMIP2A, OXSM, KNSTRN, IRAK1, CXCL11, TXNL1, KIF2C, PSG11, KIAA0408, MX2, ERCC5, MDN1, FOXP2, SLC16A2, ZFAND1, ETFRF1, SRCAP,
RPL7L1, MARCO, ZFAT, USP30, KCNK4, MAP3K9, RAB5C, FAM50A, SLC49A3, SMCR8, TOP3A, FZR1, NYAP2, ZNF682, DUSP22, GRIN2D, KDELR1, TMEM163, DDX1, DKK2, RIN1, ACSL6, ZNF99, ALDH3B2, SPNS3,
LARGE2, SLC39A4, DRD3, DIS3, LAYN, ARPP21, PI4KB, GPS2, GNB1L, BRAT1, BPIFA1, CCDC78, OSGIN1, WFDC13, UBXN2B, LIPE, POLR2J2, POLR2J, PGAM4, ARHGAP9, PLIN4, CFAP45, GPS1, OLIG3, MFNG,
IL21R, NMT1, CUTA, FNDC7, CYP11B2, CNNM4, SYNPO2L, PIP4K2A, GPAT4, SYNJ1, LHX3, RNF24, MKNK1, DOCK11, OR4X1, ITIH1, COX7B2, SYSRN, RAP1GDS1, RBPMS2, LY6G6C, MCRS1, ATMIN, PRPF40B, LTB,
ARMCX1, MGAT4B, ZFAND5, TMPRSS5, IL17RA, PPP2R5B, SYAP1, NEK6, DIDO1, ARIH2, SPMIP11, G6PC3, SCYGR5, ARHGAP18, GDPD3, CIMAP1D, TAF11L12, ALOX12B, HVCN1, PAX4, PDE6D, UVRAG, FTO, PTRH1, TAL2,
CRK, TNRC6A, QARS1, SLC16A4, SPINK7, ANKRD46, GALNT6, PCSK5, CPAMD8, AK8, DENND1C, ANXA13, REM2, SEMA3G, ZNF622, SLC14A1, CCL3, NR1H4, SAMD7, DNAJC27, RAPGEF2, ZNF75D, ZNF449, PCP4, FAM221A,
GGACT, NATD1, HRNR, GPR157, RAB43, APAF1, IKBIP, MLEC, ARMCX5-GPRASP2, ZNF736, GPAT3, IL12RB1, MTMR14, FGF23, WDFY4, FAM3A, PNN, THEMIS2, SLC3A1, ZNF425, ZNF398, WDR62, ZNF503, DND1, PRMT9

Link: https://ncbi.nlm.nih.gov/gene/85508
